Organism: Candida albicans SC5314
Source: Gene Ontology annotations
Aspect: biological process
Evidence codes: IMP mutant phenotype

Genes annotated directly (1):
- EFG1 (KilA-N domain-containing central transcriptional regulator EFG1): acts upstream of or within, IMP PMID:11290709

Further genes annotated to more specific terms (14):
- HST7 (mitogen-activated protein kinase kinase)
- SNF5 (Snf5p)
- ASH1 (DNA-binding transcription repressor)
- TEC1 (transcription factor TEC1)
- WOR1 (transcription factor WOR1)
- GLE1 (nucleoporin)
- MAC1 (Mac1p)
- CPH1 (homeodomain family transcription factor)
- STP1 (Stp1p)
- CPH2 (Cph2p)
- SWI1 (Swi1p)
- MCM1 (transcription factor)
- HMO1 (Hmo1p)
- CDC5 (polo kinase)

GO term: positive regulation of pseudohyphal growth
Any process that activates or increases the frequency, rate or extent of pseudohyphal growth.
Identifier: GO:2000222
Parent terms: is a positive regulation of cell growth; is a positive regulation of growth of unicellular organism as a thread of attached cells; is a regulation of pseudohyphal growth
Regulates: positively regulates pseudohyphal growth
Child terms with annotated genes: positive regulation of pseudohyphal growth by positive regulation of transcription from RNA polymerase II promoter (15)
